Organism: Homo sapiens
Source: Enrichr library DisGeNET
Set type: genes associated with a disease
Resource: https://www.disgenet.org

Genes (297):
ABCA1, ABCB1, ABCC2, ABCG2, ACE, ADA2, ADGRE5, AHI1, AKAP12, AKR1A1, AMFR, ANG, ANGPT4, ANGPTL1, APRT, ARFIP1, ARHGEF7, ASCC1, ATF4, ATM, ATR, BAX, BCL2, BCL2L1, BGLAP,
BGN, BRAF, C3CER1, CAD, CALM1, CALM2, CALM3, CASP2, CASP8, CAV1, CCL2, CCL5, CCND1, CD226, CD36, CD40, CD44, CDC123, CDK5R1, CDKN1A, CDKN2A, CEBPB, CER1, CHST3, CILK1,
CLU, CMA1, COL1A1, COLQ, CPE, CREB3L1, CREB3L2, CREG1, CSF1R, CSF2, CST3, CUX1, CXCL11, CXCL8, CYP2B6, DDIT3, DLD, E2F1, EBP, EGF, EGFR, EGR1, ELK1, EPHB2, EPHB4,
ERBB2, ETV4, ETV6, EWSR1, F3, FADD, FBLN1, FBXW11, FGF2, FLI1, FLNA, FLT1, FN1, FOS, FOSB, FOXP3, FUS, GAL, GCG, GDF10, GFAP, GGH, GJA1, GLB1, GORASP1,
GP6, GPI, GSTK1, HCLS1, HGF, HIF1A, HK1, HLA-C, HPRT1, HPSE, HRAS, HSP90AA1, HSP90B2P, HSPA14, HSPA1A, HSPA1B, HSPA4, HSPA5, HSPB1, HSPB2, HSPB3, HSPD1, HSPG2, IDH1, IFNA1,
IFNA13, IFNG, IGF1, IGF1R, IGF2, IL10, IL15, IL17A, IL1A, IL1B, IL2, IL2RB, IL6, INSL6, IRF9, ITGA2, ITGA5, JAK1, JBS, JUN, JUNB, JUND, KCNH4, KCNH8, KHSRP,
KIF5B, KITLG, KLRC4-KLRK1, KLRK1, KMT2A, KTWS, LAMTOR1, LDLR, LIMK2, LPAR5, LRIF1, LRP6, MAP2K1, MAP2K7, MAP3K1, MAP3K20, MAP3K5, MAPK1, MAPK8, MCRS1, MDM2, MET, MIA, MIB1, MINK1,
MIR409, MKI67, MLANA, MLKL, MLLT1, MMP1, MMP13, MMP14, MMP2, MMP25, MMP9, MSH2, MTF1, NCKIPSD, NES, NF1, NFKB1, NR3C1, NRAS, NTRK3, ODC1, PAM, PC, PDGFB, PDGFRB,
PDLIM5, PDX1, PDXP, PGF, PGPEP1, PIK3CA, PIK3CB, PIK3CD, PIK3CG, PLAT, PLAU, PLG, PSAP, PSIP1, PTEN, PTGES3, PTK7, PVR, RAC1, RAD17, RAD51, RAD51B, RAF1, RALBP1, RAP1A,
RECK, RELA, RET, RHBDF1, RHBDF2, RIF1, RIPK1, RIPK3, ROCK1, ROR1, ROS1, RRAS, RTL1, SDC2, SERPINB2, SERPINE1, SETD2, SIGLEC7, SLC12A9, SLC26A2, SLCO6A1, SMAD1, SMAD2, SMARCB1, SMYD3,
SNAI1, SNRPE, SP1, SPRY2, SPZ1, SRI, STAT1, STAT2, STING1, SYN1, SYT1, TAT, TBC1D9, TBX5, TCL1B, TEK, TFPI2, TGFB1, TGFB2, TGM2, THBS1, TIMP2, TMED10, TMSB4X, TNF,
TNFRSF1A, TNFRSF1B, TNFSF10, TNFSF15, TOP1, TP53, TPSAB1, TPT1, TRAF2, TRBV20OR9-2, TXN, TYK2, UCN, UQCRFS1, VEGFA, VEGFC, VPS51, WFDC1, WNK1, XPA, ZFP57, ZHX2

Gene set: Fibrosarcoma
